InterPro Predicted Protein Domain Annotations
Organism: Homo sapiens
Source: Harmonizome
Protein domains predicted for gene products based on sequence similarity to known domain signatures

Frataxin: FXN
Calsyntenin: CLSTN1, CLSTN2, CLSTN3
Nesprin-3: SYNE3
GRIM-19: NDUFA13
Protein TALPID3: KIAA0586
Clavesin-2: CLVS2
GWT1: PIGW
Allantoicase: ALLC
Lactoperoxidase: LPO
Protein WFDC9: WFDC9
Hamartin: TSC1
RBB1NT: ARID4A, ARID4B
Protein SOGA: MTCL1, MTCL2, MTCL3
Protein FAM169B: FAM169BP
Protein FAM184A: FAM184A
FAM47C protein: FAM47C
Paralemmin-3: PALM3
Pappalysin-2: PAPPA2
Protein FAM35A: SHLD2
Torsin: TOR1A, TOR1B, TOR2A, TOR3A, TOR4A
Claudin-2: CLDN2
Enkurin: ENKUR
Allergin-1: MILR1
Headcase protein: HECA
Protein FAM179B: TOGARAM1
Tropomodulin-2: TMOD2
Claudin-7: CLDN7
Amelogenin: AMELX, AMELY
Biglycan: BGN
Calcipressin: RCAN1, RCAN2, RCAN3
